Bcl-2 family protein complex
Homo sapiens, Enrichr library Jensen COMPARTMENTS

Set type: proteins located in a subcellular compartment
Resource: http://compartments.jensenlab.org/

Genes (1233):
AATF, ABCB1, ABCC1, ABCG2, ABL1, ACAN, ACE, ACHE, ACTB, ADAM17, ADCYAP1, ADIPOQ, ADM, AEN, AFP, AGT, AGTR1, AGTR2, AICDA, AIF1, AIFM1, AK5, AKR1B1, AKT1, AKT2,
AKT3, AKTIP, ALB, ALDH1A1, ALDH2, ALK, ALOX12, ALOX15, ALOX5, AMACR, AMBRA1, AMER1, ANG, ANGPT1, ANGPT2, ANPEP, ANXA1, ANXA5, APAF1, APEX1, APLN, APLNR, APOE, APOL1, APOL6,
APP, AQP4, AR, AREG, ARHGEF1, ARL11, ARL6IP6, ARTN, ASB13, ATF3, ATF4, ATF5, ATF6, ATG12, ATG14, ATG3, ATG5, ATG7, ATIC, ATM, ATP1B1, ATP2A2, ATP2C1, ATR, AURKA,
AURKB, AVEN, AXL, B2M, B3GAT1, BAALC, BACE1, BAD, BAG1, BAG3, BAG4, BAG5, BAK1, BANF1, BANP, BAX, BBC3, BCAP31, BCAR3, BCL10, BCL11A, BCL2, BCL2A1, BCL2L1, BCL2L10,
BCL2L11, BCL2L12, BCL2L13, BCL2L14, BCL2L15, BCL2L2, BCL2L2-PABPN1, BCL3, BCL6, BCLAF1, BCR, BDNF, BECN1, BFAR, BGLAP, BID, BIK, BIRC2, BIRC3, BIRC5, BIRC6, BIRC7, BIRC8, BLID, BLK,
BLNK, BMF, BMI1, BMP15, BMP2, BMP4, BMP7, BMX, BNIP1, BNIP2, BNIP3, BNIP3L, BNIPL, BOK, BOK-AS1, BRCA1, BRCA2, BSG, BTG2, BTK, C19orf48P, C3W5P5, CA9, CABIN1, CADM1,
CALB1, CALB2, CALCA, CALD1, CALM1, CALM2, CALM3, CALR, CANX, CARD11, CARD8, CASP1, CASP10, CASP12, CASP14, CASP2, CASP3, CASP4, CASP5, CASP6, CASP7, CASP8, CASP9, CASR, CAST,
CAT, CAV1, CCDC22, CCL2, CCL3, CCL5, CCN1, CCN2, CCNA1, CCNA2, CCNB1, CCNB2, CCND1, CCND2, CCND3, CCNE1, CCNE2, CCNG1, CCR2, CCR5, CCR7, CD19, CD2, CD22, CD27,
CD274, CD33, CD34, CD37, CD38, CD4, CD40, CD40LG, CD44, CD48, CD5, CD52, CD59, CD68, CD69, CD7, CD70, CD74, CD79A, CD79B, CD80, CD82, CD83, CD86, CD8A,
CD8B, CD99, CDC25A, CDC25B, CDC25C, CDC42, CDH1, CDH17, CDH2, CDK1, CDK11A, CDK2, CDK4, CDK5, CDK6, CDK7, CDKN1A, CDKN1B, CDKN1C, CDKN2A, CDKN2B, CDKN2C, CDKN2D, CDX2, CEACAM5,
CEBPA, CFLAR, CHEK1, CHEK2, CHGA, CHL1, CHRNA4, CHUK, CIAPIN1, CIDEA, CISD2, CISH, CLDN5, CLIC4, CLU, CNR1, CNTF, CNTN5, COA8, COL18A1, CR1, CR2, CRADD, CREB1, CREBBP,
CSE1L, CSF1, CSF1R, CSF2, CSF3, CTH, CTLA4, CTNNB1, CTRL, CTSB, CTSD, CTSL, CTSS, CUL3, CXCL1, CXCL10, CXCL12, CXCL13, CXCL8, CXCR1, CXCR2, CXCR3, CXCR4, CXCR5, CYBB,
CYCS, CYP11A1, CYP17A1, CYP19A1, CYP1A1, CYP1A2, CYP1B1, CYP2E1, CYP3A4, CYP51A1, DAD1, DAP, DAPK1, DAXX, DCK, DDB2, DDIT3, DDX41, DDX53, DECR1, DENR, DFFA, DFFB, DHFR, DIABLO,
DKK1, DKK3, DLC1, DLEC1, DLEU7, DNAJB1, DNAJB7, DND1, DNM1L, DNMT1, DNMT3A, DNMT3B, DNTT, DPYD, DRAM1, DSCAM-AS1, DUOX1, DUOX2, DUSP1, DUSP6, E2F1, E2F2, E2F3, E2F4, EDA,
EDN1, EFS, EGF, EGFR, EGR1, EGR2, EI24, EIF2AK3, EIF2S1, EIF4E, EIF4EBP1, ELANE, ELAVL1, ELAVL3, ENDOG, ENG, ENO2, EOMES, EP300, EPCAM, EPO, EPOR, ERBB2, ERBB3, ERBB4,
ERCC1, ERN1, ESR1, ESR2, ESS2, ETS1, EVPL, EWSR1, EZH2, F2, F8, FADD, FAIM, FAIM2, FAS, FASLG, FASN, FBXO10, FBXO32, FBXW7, FCGR2A, FCGR2B, FCGR3A, FCGR3B, FCRL4,
FGF1, FGF13, FGF2, FGF3, FGF7, FGFR1, FGFR2, FGFR3, FHIT, FIS1, FKBP5, FKBP8, FLT1, FLT3, FLT3LG, FLT4, FN1, FOS, FOXD4L4, FOXM1, FOXO1, FOXO3, FOXO4, FOXP1, FOXP3,
FSCN1, FSCN3, FUT4, FYN, GABARAPL1, GADD45A, GADD45B, GADD45G, GAP43, GAPDH, GAS5, GAST, GATA3, GATA4, GBA1, GCG, GCK, GCLC, GCSAM, GDF15, GDF9, GDNF, GFAP, GFI1, GHRL,
GHSR, GIP, GJA1, GKN2, GLI1, GLI2, GLO1, GLP1R, GNRH1, GPER1, GPR15, GPX1, GPX4, GRAMD4, GRIN2A, GRIN2B, GRINA, GRP, GSK3B, GSR, GSTA4, GSTP1, GTF3C6, GYPB, GZMA,
GZMB, H1-2, H2AX, HAVCR1, HAX1, HBA1, HDAC1, HDAC2, HEY1, HGF, HIF1A, HIF1A-AS1, HIPK2, HK2, HMGA2, HMGB1, HMGCR, HMGN5, HMOX1, HMX1, HNF4A, HNRNPD, HNRNPLL, HOXA9, HOXB8,
HPGD, HPGDS, HRAS, HRK, HSA-LET-7A-5P, HSA-LET-7B-5P, HSA-LET-7C-5P, HSA-LET-7D-5P, HSA-LET-7G-5P, HSA-MIR-101-3P, HSA-MIR-124-3P, HSA-MIR-1252-5P, HSA-MIR-125A-5P, HSA-MIR-125B-5P, HSA-MIR-126-3P, HSA-MIR-128-3P, HSA-MIR-1288-3P, HSA-MIR-1307-3P, HSA-MIR-130A-3P, HSA-MIR-134-5P, HSA-MIR-135A-5P, HSA-MIR-138-5P, HSA-MIR-139-5P, HSA-MIR-142-5P, HSA-MIR-143-3P,
HSA-MIR-145-5P, HSA-MIR-146A-5P, HSA-MIR-146B-5P, HSA-MIR-148A-3P, HSA-MIR-150-5P, HSA-MIR-152-3P, HSA-MIR-155-5P, HSA-MIR-15A-5P, HSA-MIR-15B-5P, HSA-MIR-16-5P, HSA-MIR-17-5P, HSA-MIR-181A-5P, HSA-MIR-181B-5P, HSA-MIR-181D-5P, HSA-MIR-182-5P, HSA-MIR-1915-3P, HSA-MIR-192-5P, HSA-MIR-193B-3P, HSA-MIR-195-5P, HSA-MIR-19A-3P, HSA-MIR-19B-3P, HSA-MIR-202-3P, HSA-MIR-204-5P, HSA-MIR-205-5P, HSA-MIR-20A-5P,
HSA-MIR-210-3P, HSA-MIR-214-3P, HSA-MIR-22-3P, HSA-MIR-221-3P, HSA-MIR-222-3P, HSA-MIR-223-3P, HSA-MIR-23A-3P, HSA-MIR-24-3P, HSA-MIR-26A-5P, HSA-MIR-27A-3P, HSA-MIR-29A-3P, HSA-MIR-29B-3P, HSA-MIR-29C-3P, HSA-MIR-30A-5P, HSA-MIR-30B-5P, HSA-MIR-31-3P, HSA-MIR-34A-5P, HSA-MIR-34C-5P, HSA-MIR-363-3P, HSA-MIR-365A-3P, HSA-MIR-497-5P, HSA-MIR-503-5P, HSA-MIR-660-5P, HSA-MIR-92A-3P, HSA-MIR-98-5P,
HSD3B1, HSP90AA1, HSP90AB1, HSP90B1, HSPA12B, HSPA1A, HSPA4, HSPA5, HSPA8, HSPA9, HSPB1, HSPB2-C11orf52, HSPB3, HSPB6, HTATIP2, HTRA2, HTT, HUWE1, HYLS1, ICAM1, ID1, ID2, ID3, IER3, IFI6,
IFNA1, IFNA2, IFNB1, IFNG, IFT43, IGF1, IGF1R, IGF2, IGF2R, IGFBP3, IGFBP5, IGLL5, IHH, IKBKB, IKBKG, IKZF3, IL10, IL10RA, IL11, IL13, IL15, IL15RA, IL17A, IL18, IL1A,
IL1B, IL2, IL20RA, IL21, IL22, IL22RA1, IL24, IL2RA, IL2RB, IL2RG, IL3, IL32, IL33, IL4, IL5, IL6, IL6R, IL7, IL7R, IL9, ILK, ING1, ING4, INS, IRF1,
IRF2, IRF3, IRF4, IRS1, IRS2, ITGA2, ITGA4, ITGAM, ITGAX, ITGB1, ITIH4, ITPR1, ITPR3, IVL, JAG1, JAK1, JAK2, JAK3, JUN, JUND, KDR, KDSR, KEAP1, KIT, KITLG,
KLF10, KLF4, KLF6, KLK3, KLRG1, KMT2A, KMT5C, KRAS, KRT14, KRT17, KRT18, KRT19, KRT20, KRT5, KRT7, KRT8, LAMP2, LBX1-AS1, LCK, LCN2, LDB3, LDHA, LEP, LEPR, LGALS3,
LIAS, LMO2, LOX, LRIG1, LTBR, LYAR, LYN, MAF, MAGEB18, MALT1, MAOA, MAOB, MAP1A, MAP1LC3A, MAP1LC3B, MAP2K1, MAP2K3, MAP2K4, MAP2K5, MAP2K7, MAP3K1, MAP3K11, MAP3K12, MAP3K13, MAP3K5,
MAP4K4, MAPK1, MAPK10, MAPK11, MAPK14, MAPK3, MAPK7, MAPK8, MAPK8IP1, MAPK9, MAPT, MAU2, MBD4, MCAM, MCL1, MCM7, MDK, MDM2, MDM4, MET, MFN1, MFN2, MGMT, MIF, MIR133B,
MIR17HG, MIR184, MIR1912, MIR206, MIR326, MIR375, MIR421, MIR4435-2HG, MIR449A, MIR567, MIR591, MIR630, MIR7-3HG, MITF, MKI67, MLANA, MLH1, MME, MMP1, MMP13, MMP2, MMP3, MMP7, MMP9, MNDA,
MOAP1, MOB3B, MPO, MRPL41, MSH2, MSH3, MSH6, MSLN, MT1A, MT1E, MT2A, MTCH2, MTDH, MTOR, MTRNR2L4, MUC1, MUC2, MUC5AC, MUC6, MVP, MX1, MYB, MYBL2, MYC, MYCL,
MYCN, MYD88, MYOD1, MYOG, NAB2, NAIP, NANOG, NCAM1, NCF1, NCOA3, NDRG2, NES, NFE2L2, NFKB1, NFKB2, NFKBIA, NGF, NGFR, NIT1, NKX2-1, NKX3-1, NME1, NME2, NOG, NOL3,
NOS1, NOS2, NOS3, NOTCH1, NOTCH3, NOTCH4, NOX1, NOX4, NPM1, NPPA, NQO1, NR3C1, NR3C2, NR4A1, NR4A2, NRAS, NRG1, NRP1, NSD2, NTF3, NTRK1, NTRK2, NTRK3, NUCLEOLIN, OCLN,
ODC1, OGG1, OLR1, ONECUT2, OR5M11, OSCP1, PAK1, PARK7, PARP1, PARP14, PAWR, PAX2, PAX3, PAX5, PAX8, PCSK1, PCSK9, PDCD4, PDCD5, PDGFB, PDGFRA, PDGFRB, PDLIM7, PEBP1, PEG3,
PERP, PGAM5, PGF, PGR, PHB1, PHB2, PI3, PI4K2A, PIAS3, PIDD1, PIGF, PIK3C3, PIK3CA, PIK3R1, PIM2, PIM3, PINK1, PLAUR, PLCG1, PLK1, PLK2, PMAIP1, PNMA1, POLM, POLR1H,
POU2AF1, POU4F1, POU4F2, POU5F1, PPARA, PPARG, PPID, PPIF, PPIG, PPM1D, PPP1CA, PPP1R13B, PPP1R13L, PPP1R15A, PRDM1, PRDX1, PRDX2, PRDX5, PRIMA1, PRKCA, PRKCE, PRKDC, PRKN, PRL, PRND,
PRNP, PROM1, PSEN1, PSEN2, PSMA7, PSMC6, PTCH1, PTCRA, PTEN, PTGER4, PTGS2, PTH1R, PTHLH, PTK2, PTPA, PTPN11, PTPN13, PTPN6, PTPRC, PTRH2, PTS, PVT1, PXN, PYCARD, RABEPK,
RAD1, RAD51, RAD9A, RAF1, RAG1, RAG2, RALGAPB, RARA, RARB, RASSF1, RB1, RBFOX3, RBL1, RBL2, RBM3, RBM5, RBMS1, RDH11, RECK, REEP5, REG4, REL, RELA, RELB, REM1,
REN, RET, RFXANK, RGCC, RGN, RHAG, RHD, RHOA, RIPK1, RNASEL, RNF34, RNGTT, ROCK1, ROCK2, RPS13, RPS5, RPS6KA1, RPS6KA2, RPS6KA3, RPS6KB1, RRAD, RRAS, RRM1, RTL10, RTN3,
RUNX1, RUNX2, RUNX3, S100A4, S100A8, S100B, SALL2, SAT1, SATB1, SCGB3A1, SCN4A, SDC1, SELE, SELENOI, SELL, SELP, SERPINA9, SERPINB5, SERPINB9, SERPINE1, SFN, SFRP1, SGCB, SH3GLB1, SHH,
SIL1, SIPA1L1, SIRT1, SIRT3, SIVA1, SKP2, SLC13A2, SLC13A5, SLC25A26, SLC25A5, SLC25A6, SLC29A1, SLC2A1, SLC2A14, SLC2A2, SLC2A3, SLC35B2, SLC6A7, SLC9A1, SMAD2, SMAD3, SMAD4, SMPD1, SMPD2, SMUG1,
SNAI1, SNAI2, SNCA, SOCS1, SOCS3, SOD1, SOD2, SOX2, SOX9, SP1, SPHK1, SPHK2, SPI1, SPICE1, SPN, SPP1, SQSTM1, SRC, SRSF1, SS18, SST, SSTR1, SSTR2, SSX1, SSX2B,
STAT1, STAT3, STAT5A, STAT5B, STAT6, STK11, STMN1, STYK1, SUFU, SYK, SYP, TAF9, TAL1, TANK, TBX21, TCF3, TCF4, TCFL5, TCHH, TCHP, TCL1A, TCOF1, TECR, TEK, TEP1,
TERT, TET2, TEX30, TFAM, TFRC, TG, TGFB1, TGFB2, TGFBR2, TGM2, TH, THBS1, THPO, THY1, TIA1, TIMP1, TIMP2, TIMP3, TIPARP, TIPE2, TJP1, TLE1, TLR2, TLR3, TLR4,
TLR7, TLR8, TLR9, TMBIM6, TMEM123, TMEM196, TNF, TNFAIP3, TNFRSF10A, TNFRSF10B, TNFRSF10C, TNFRSF10D, TNFRSF11B, TNFRSF13B, TNFRSF13C, TNFRSF14, TNFRSF17, TNFRSF1A, TNFRSF1B, TNFRSF21, TNFRSF25, TNFRSF4, TNFRSF6B, TNFRSF8, TNFRSF9,
TNFSF10, TNFSF11, TNFSF12, TNFSF13B, TNS1, TOMM20, TOMM22, TOP1, TOP2A, TOP2B, TP53, TP53AIP1, TP53BP2, TP53I3, TP53INP1, TP63, TP73, TPT1, TRADD, TRAF1, TRAF2, TRAF3, TRAF4, TRAF6, TRPV1,
TSC2, TSPO, TUBB3, TWIST1, TXN, TXNIP, TXNL1, TXNRD1, TYMP, TYMS, UBE2D1, UBE3A, UCHL1, UCP2, UGCG, ULK1, URGCP, USP9X, UVRAG, VAV1, VCAM1, VDAC1, VDAC2, VDR, VEGFA,
VEGFC, VMP1, VTRNA2-1, VWF, WDTC1, WEE1, WNT1, WNT3A, WNT5A, WT1, WWOX, XAF1, XBP1, XIAP, XK, XRCC1, XRCC5, XRCC6, YAP1, YWHAB, YWHAE, YWHAZ, ZAP70, ZAR1, ZC3H12D,
ZEB1, ZKSCAN1, ZMAT3, ZNF132, ZNF148, ZNF280A, ZNF582, ZNF689
